Gene list: semicircular canal development (GO:0060872)
Species: Danio rerio
Database: FishEnrichr library GO Biological Process GeneRIF Predicted zscore
Set type: genes predicted for the term from their co-expression with genes already linked to it

Genes (97):
ahctf1 ajuba and2 anln arf5 aspm aurka aurkb avd axin1 bmb brca2 buc caprin2 ccnb1 ccnb2 ccne1 cdh1 cdk2 cdt1 cemip2 cenpw chd8 cnot8 cnp
creb3l2 ctcf ctnna1 ctsba cxadr cyp11a1.1 ddx39ab dnmt1 dtl dvl2 elavl1a epcam esco2 fbl fgfr1a gspt1l hcfc1a hells hmmr ippk irag2 jmjd6 kif11 llgl1 lmo7b
lnx2b metap2b micall2a micall2b mid1ip1l myh9a mylipa nanog ncapd2 ncaph nucleolin pak4 pard6gb pip5k1aa plk1 plxnb2a.1 prmt6 prpf8 rac1a racgap1 rarab rbpja ror2 ryk sall4
sass6 selenoh septin9a slc16a3b smad5 smarca4a snu13b sox11b sox19b ssrp1a tdgf1 tjp3 tmprss4a tnpo2a top2a tor1 tp63 uhrf1 unga utp25 vangl2 yap1
